# protein-L-isoaspartate (D-aspartate) O-methyltransferase activity

Organism: Arabidopsis thaliana
Source: Gene Ontology annotations
Aspect: molecular function
Evidence codes: IBA biological aspect of ancestor; IDA direct assay; IEA electronic annotation

Catalysis of the reaction: S-adenosyl-L-methionine + protein L-beta-aspartate = S-adenosyl-L-homocysteine + protein L-beta-aspartate methyl ester.

Genes annotated directly (2):
- PIMT1 (protein-l-isoaspartate methyltransferase 1): enables, IDA PMID:21076691; IEA; IBA
- PIMT2 (protein-l-isoaspartate methyltransferase 2): enables, IDA PMID:21076691; IEA; IBA

Identifier: GO:0004719
Parent terms: is a S-adenosylmethionine-dependent methyltransferase activity; is a protein carboxyl O-methyltransferase activity
